Organism: Mus musculus
Source: MSigDB 2026.2.Mm, GO biological process

Members (9):
- Akt1 (Akt serine/threonine kinase 1)
- Amfr (autocrine motility factor receptor)
- Insig1 (insulin induced gene 1)
- Insig2 (insulin induced gene 2)
- Paqr3 (progestin and adipoQ receptor family member III)
- Pck1 (phosphoenolpyruvate carboxykinase 1, cytosolic)
- Spring1 (SREBF pathway regulator in golgi 1)
- Tmed2 (transmembrane p24 trafficking protein 2)
- Zbtb7b (zinc finger and BTB domain containing 7B)

Set: GOBP_REGULATION_OF_SREBP_SIGNALING_PATHWAY
regulation of SREBP signaling pathway
Exact source: GO:2000638
